non-replicative DNA transposition
Sus scrofa, Gene Ontology annotations

Process by which a transposable element is excised from the donor site and integrated at the target site without replication of the element. Also referred to as cut-and-paste transposition.

Identifier: GO:0098038
Synonyms: cut-and-paste transposition; non-replicative transposition, DNA-mediated
Parent terms: is a DNA transposition
Aspect: biological process
Evidence codes: IBA biological aspect of ancestor; IEA electronic annotation

Genes annotated directly (1):
- PGBD5 (piggyBac transposable element derived 5): involved in, IEA; IBA
